Chemokine signaling pathway
Homo sapiens, miEAA, miRPathDB WikiPathways mature

microRNAs (68):
hsa-let-7a-5p, hsa-miR-105-5p, hsa-miR-125a-5p, hsa-miR-126-3p, hsa-miR-1268a, hsa-miR-1268b, hsa-miR-127-3p, hsa-miR-135a-5p, hsa-miR-138-5p, hsa-miR-139-5p, hsa-miR-143-3p, hsa-miR-146a-5p, hsa-miR-148a-3p, hsa-miR-148b-3p, hsa-miR-15a-5p, hsa-miR-181a-5p, hsa-miR-184, hsa-miR-195-5p, hsa-miR-199a-5p, hsa-miR-19a-3p, hsa-miR-200c-3p, hsa-miR-203a-3p, hsa-miR-203a-5p, hsa-miR-21-3p, hsa-miR-21-5p,
hsa-miR-223-3p, hsa-miR-224-5p, hsa-miR-23a-3p, hsa-miR-23b-3p, hsa-miR-27a-3p, hsa-miR-28-5p, hsa-miR-2861, hsa-miR-29a-3p, hsa-miR-29b-3p, hsa-miR-30c-5p, hsa-miR-3134, hsa-miR-371b-3p, hsa-miR-374b-5p, hsa-miR-378d, hsa-miR-378e, hsa-miR-378f, hsa-miR-378h, hsa-miR-378i, hsa-miR-422a, hsa-miR-4315, hsa-miR-451a, hsa-miR-4539, hsa-miR-4643, hsa-miR-4753-5p, hsa-miR-4798-3p,
hsa-miR-494-3p, hsa-miR-497-5p, hsa-miR-5089-3p, hsa-miR-525-3p, hsa-miR-543, hsa-miR-550a-3p, hsa-miR-5692b, hsa-miR-5692c, hsa-miR-585-3p, hsa-miR-642b-5p, hsa-miR-663a, hsa-miR-6812-3p, hsa-miR-6883-3p, hsa-miR-7-5p, hsa-miR-708-5p, hsa-miR-891a-5p, hsa-miR-9-3p, hsa-miR-96-5p
